Organism: Homo sapiens
Source: Human Reference Atlas ASCT+B tables
Organ: allen brain
References: Siletti, Kimberly et al. 2022. "Transcriptomic diversity of cell types across the adult human brain." bioRxiv. https://doi.org/10.1101/2022.10.12.511898; https://doi.org/10.1101/2022.10.12.511898

Gene markers (3):
CAPS, CRIP1, OR2B4P

Cell type: Epen_68, allen brain
Located in: brain
